Cell type: stem, stem
Species: Oryza sativa
Database: Plant Cell Marker DataBase
Plant Ontology: PO:0009047
Tissue: stem

Markers, bulk rna-seq evidence (20):
- HKT1;4 (probable cation transporter HKT7)
- LOC4335836 (WAT1-related protein At3g30340)
- LOC4342379 (protein PELPK1)
- LOC4331342 (NAC transcription factor 32)
- LOC136351241 (acid phosphatase 1-like)
- LOC9271858 (fasciclin-like arabinogalactan protein 13)
- LOC4335069 (uncharacterized LOC4335069)
- LOC4335063 (tyrosine N-monooxygenase)
- LOC4341201 (NAC domain-containing protein 76-like)
- LOC4335062 (tyrosine N-monooxygenase)
- Os06g0277900
- LOC4340682 (GDSL esterase/lipase At5g37690)
- LOC4336938 (coniferyl alcohol acyltransferase)
- LOC4345789 (probable potassium transporter 4)
- LOC4333167 (alpha-copaene synthase)
- LOC4332895 (eudesmanediol synthase)
- LOC4352125 (9-cis-epoxycarotenoid dioxygenase NCED2, chloroplastic-like)
- LOC4325143 (potassium channel KAT3-like)
- LOC4344042 (dirigent protein 5)
- LOC4337732 (peroxidase 5)

Markers, experimental evidence (1):
- LOC9270401 (phosphate transporter PHO1-1-like): PMID 32484878
